# pronephric tubule

Organism: Danio rerio
Source: ZFIN single-gene phenotypes, by affected structure or process
Aspect: zebrafish anatomy

Bilaterally paired tubes connecting the pronephric glomeruli to the pronephric ducts. In zebrafish and other teleosts, the pronephric nephron and tubules form after the pronephric duct, connecting to the anterior-most tip of the pronephric ducts.

Genes whose perturbation gives this phenotype (97):
- anks3 (ankyrin repeat and sterile alpha motif domain containing 3): (cystic) li1Tg + MO1-anks3 ZDB-PUB-150212-1; (cystic) li1Tg + MO2-anks3 ZDB-PUB-150212-1
- arl13b (ARF like GTPase 13B): (cystic) arl13b<hi459Tg/hi459Tg> ZDB-PUB-091120-47
- bbs1 (Bardet-Biedl syndrome 1): (cilium decreased mobility) hsc5Tg + MO2-bbs1 ZDB-PUB-131025-1; (cilium increased length) WT + MO2-bbs1 ZDB-PUB-131025-1
- bicc2 (bicaudal C homolog 2): (cystic) WT + MO1-bicc2 ZDB-PUB-100427-12
- ccdc40 (coiled-coil domain 40 molecular ruler complex subunit): (cilium decreased length) WT + MO1-ccdc40 ZDB-PUB-101209-24; (dilated) ccdc40<to237b/to237b> ZDB-PUB-080124-12; (distended) ccdc40<to237b/to237b> ZDB-PUB-070629-15; 3 more
- celsr3 (cadherin, EGF LAG seven-pass G-type receptor 3): (decreased size) li1Tg + MO4-celsr3 (AB/TL) ZDB-PUB-240303-6; (spatial pattern) li1Tg + MO4-celsr3 (AB/TL) ZDB-PUB-240303-6
- cep164 (centrosomal protein 164): (dilated) WT + MO1-cep164 + MO4-tp53 ZDB-PUB-120807-42; (cystic) WT + MO1-cep164 + MO4-tp53 ZDB-PUB-120807-42
- cep290 (centrosomal protein 290): (cystic) WT + MO1-cep290 ZDB-PUB-060517-14
- cfap298 (cilia and flagella associated protein 298): (dilated) cfap298<tm304/tm304> ZDB-PUB-080124-12; (distended) cfap298<tm304/tm304> ZDB-PUB-070629-15
- clcnk (chloride voltage-gated channel K): (apical side absent) clcnk<sa18332/sa18332> ZDB-PUB-190610-4; (mislocalised) clcnk<sa18332/sa18332> ZDB-PUB-190610-4
- clic5b (CLIC family member 5b): (decreased amount) AB/TL + MO1-clic5b ZDB-PUB-231018-54; (decreased amount) AB/TL + MO2-clic5b ZDB-PUB-231018-54
- cobl (cordon-bleu WH2 repeat protein): (increased diameter) EKW + MO1-cobl ZDB-PUB-101209-18
- cst: (cystic) cst<m329> (AB) ZDB-PUB-990105-3
- ctns (cystinosin, lysosomal cystine transporter): (decreased amount) ctns<sa14661/sa14661> ZDB-PUB-170216-2; (lysosomal protein catabolic process decreased occurrence) ctns<zh601/zh601>; zf2113Tg ZDB-PUB-180921-18; (autophagosome increased size) ctns<zh601/zh601> ZDB-PUB-180921-18; 1 more
- cxadr (CXADR cell adhesion molecule): (brush border epithelial cell disorganized) AB + MO2-cxadr ZDB-PUB-071210-42; (microvillus decreased amount) AB + MO2-cxadr ZDB-PUB-071210-42; (plasma membrane increased distance pronephric tubule plasma membrane) AB + MO2-cxadr ZDB-PUB-071210-42; 1 more
- dbl: (cystic) dbl<m468/m468> ZDB-PUB-070212-38; (dilated) dbl<m468/m468> ZDB-PUB-070212-38
- dnaaf1 (dynein axonemal assembly factor 1): (cystic) dnaaf1<hu255H/hu255H> (TL) ZDB-PUB-080414-5; (dilated) dnaaf1<tm317b/tm317b> ZDB-PUB-080124-12
- dnaaf11 (dynein axonemal assembly factor 11): (cilium decreased amount) dnaaf11<fa20r/fa20r> ZDB-PUB-090429-9; (cilium functionality) dnaaf11<fa20r/fa20r> ZDB-PUB-090429-9; (distended) dnaaf11<tg238a/tg238a> ZDB-PUB-070629-15; 1 more
- dock1 (dedicator of cytokinesis 1): (ciliary basal body mislocalised) AB/TL + MO4-dock1 ZDB-PUB-141218-8; (ciliary basal body separated from pronephric tubule apical plasma membrane) AB/TL + MO4-dock1 ZDB-PUB-141218-8; (ciliary basal body organization decreased process quality) AB/TL + MO4-dock1 ZDB-PUB-141218-8
- e2f4 (E2F transcription factor 4): (single ciliated epithelial cell increased amount) e2f4<ouc2022/ouc2022> ZDB-PUB-200403-138; (multi-ciliated epithelial cell decreased amount) e2f4<ouc2022/ouc2022> ZDB-PUB-200403-138; (multi-ciliated epithelial cell absent) e2f4<ouc2022/ouc2022> ZDB-PUB-200403-138
- e2f5 (E2F transcription factor 5): (multi-ciliated epithelial cell absent) e2f5<sq5716/sq5716> ZDB-PUB-180916-6; (renal principal cell spatial pattern) e2f5<ouc2019/ouc2019> ZDB-PUB-200403-138; (multi-ciliated epithelial cell decreased distribution) e2f5<ouc2019/ouc2019> ZDB-PUB-200403-138
- elmo1 (engulfment and cell motility 1 (ced-12 homolog, C. elegans)): (ciliary basal body mislocalised) AB/TL + MO2-elmo1 ZDB-PUB-141218-8; (decreased length) li1Tg + CRISPR1-elmo1 ZDB-PUB-161117-3; (ciliary basal body separated from pronephric tubule apical plasma membrane) AB/TL + MO2-elmo1 ZDB-PUB-141218-8; 1 more
- elovl1b (ELOVL fatty acid elongase 1b): (decreased distribution) WT + MO1-elovl1b ZDB-PUB-160415-3
- epoa (erythropoietin a): (decreased length) li1Tg + MO1-epoa ZDB-PUB-171206-3; (decreased length) li1Tg + CRISPR1-epoa ZDB-PUB-171206-3
- epor (erythropoietin receptor): (decreased length) li1Tg + CRISPR1-epor ZDB-PUB-171206-3; (decreased length) li1Tg + MO1-epor ZDB-PUB-171206-3
- ezrb (ezrin b): (has fewer parts of type pronephric tubule microvillus) AB/TL + MO2-ezrb ZDB-PUB-141218-8
- fbxo5 (F-box protein 5): (morphology) fbxo5<x1/x1> ZDB-PUB-130514-1
- fn1a (fibronectin 1a): (lumen absence of anatomical entity) fn1a<tl43c/tl43c> ZDB-PUB-240907-9; (lumen structure) fn1a<tl43c/tl43c> ZDB-PUB-240907-9
- fto (FTO alpha-ketoglutarate dependent dioxygenase): (dilated) AB/TL + MO1-fto ZDB-PUB-140415-24
- fxn (frataxin): (decreased length) WT + MO1-fxn ZDB-PUB-250109-59; (decreased distribution) WT + MO1-fxn ZDB-PUB-250109-59
- glis2b (GLIS family zinc finger 2b): (cilium decreased length) WT + MO1-glis2b ZDB-PUB-131025-1; (cilium decreased mobility) hsc5Tg + MO1-glis2b ZDB-PUB-131025-1
- gmnc (geminin coiled-coil domain containing): (lacks parts or has fewer parts of type pronephric tubule multi-ciliated epithelial cell) gmnc<sq34/sq34> ZDB-PUB-160119-4; (lacks parts or has fewer parts of type pronephric tubule multi-ciliated epithelial cell) WT + MO1-gmnc ZDB-PUB-160119-4; (lacks parts or has fewer parts of type pronephric tubule multi-ciliated epithelial cell) gmnc<sq34/sq34> ZDB-PUB-200108-27
- grk4 (G protein-coupled receptor kinase 4): (cilium increased length) WT + MO3-grk4 ZDB-PUB-230223-65; (cilium increased length) grk4<tbz1/tbz1> ZDB-PUB-230223-65; (increased diameter) grk4<tbz1/tbz1> ZDB-PUB-230223-65; 1 more
- hand2 (heart and neural crest derivatives expressed 2): (increased distribution) WT + MO2-hand2 ZDB-PUB-221115-26
- hdgfl3 (HDGF like 3): (malformed) li1Tg + MO1-hdgfl3 ZDB-PUB-180530-3
- hnf1ba (HNF1 homeobox Ba): (absent) hnf1ba<hi548Tg/hi548Tg> ZDB-PUB-011214-8; (physical object quality) hnf1ba<hi548Tg/hi548Tg> ZDB-PUB-011214-8
- ift54 (intraflagellar transport 54): (dilated) traf3ip1<tp49d/tp49d> ZDB-PUB-151022-2
- ift56 (intraflagellar transport 56): (distended) AB + MO2-ift56 ZDB-PUB-120702-38; (distended) AB + MO1-ift56 ZDB-PUB-120702-38; (dilated) AB + MO2-ift56 ZDB-PUB-120702-38; 1 more
- ift70 (intraflagellar transport 70): (epithelium flattened) ift70<m477> (AB) ZDB-PUB-990105-3
- inf2 (inverted formin 2): (distended) WT + MO1-inf2 ZDB-PUB-150619-3
- inpp5e (inositol polyphosphate-5-phosphatase E): (ciliary basal body mislocalised) TU + MO1-inpp5e ZDB-PUB-181016-17; (cilium decreased amount) TU + MO1-inpp5e ZDB-PUB-181016-17
- iqgap2 (IQ motif containing GTPase activating protein 2): (dilated) WT + MO2-iqgap2 ZDB-PUB-150711-12
- irx2a (iroquois homeobox 2a): (decreased distribution) TU + MO2-irx2a ZDB-PUB-190425-10; (multi-ciliated epithelial cell differentiation decreased occurrence) TU + MO2-irx2a ZDB-PUB-190425-10; (has fewer parts of type pronephric tubule multi-ciliated epithelial cell) TU + MO2-irx2a ZDB-PUB-190425-10
- jag2b (jagged canonical Notch ligand 2b): (has extra parts of type pronephric tubule multi-ciliated epithelial cell) WT + MO5-jag2b ZDB-PUB-160119-4
- kics2 (KICSTOR subunit 2): (cilium increased length) AB/EKW + MO1-kics2 ZDB-PUB-250119-2
- kif14 (kinesin family member 14): (dilated) WT + MO1-kif14 ZDB-PUB-181103-10
- lrp2a (low density lipoprotein receptor-related protein 2a): (endocytosis decreased magnitude) lrp2a<zh605/zh605>; zf2113Tg ZDB-PUB-200221-2
- mdm2 (MDM2 proto-oncogene): (epithelial cell apoptotic) li1Tg + MO3-mdm2 ZDB-PUB-161125-2; (epithelial cell decreased amount) li1Tg + MO3-mdm2 ZDB-PUB-161125-2; (dilated) li1Tg + MO3-mdm2 ZDB-PUB-161125-2
- mib1 (MIB E3 ubiquitin protein ligase 1): (has extra parts of type pronephric tubule multi-ciliated epithelial cell) mib1<ta52b/ta52b> ZDB-PUB-160119-4; (increased distribution) mib1<ta52b/ta52b> ZDB-PUB-160119-4
- mir34b (microRNA 34b): (increased size) WT + MO1-mir34b ZDB-PUB-130703-10
- mtx1a (metaxin 1a): (brush border absent) WT + CRISPR1-mtx1a + CRISPR2-mtx1a + CRISPR3-mtx1a + CRISPR4-mtx1a ZDB-PUB-210226-2
- myo1ca (myosin Ic, paralog a): (dilated) WT + MO1-myo1ca ZDB-PUB-130708-12; (dilated) WT + MO2-myo1ca ZDB-PUB-130708-12
- myo1cb (myosin Ic, paralog b): (dilated) WT + MO2-myo1cb ZDB-PUB-130708-12; (dilated) WT + MO1-myo1cb ZDB-PUB-130708-12
- nme3 (NME/NM23 nucleoside diphosphate kinase 3): (cilium decreased length) WT + MO1-nme3 ZDB-PUB-180817-1; (cilium decreased length) WT + MO2-nme3 ZDB-PUB-180817-1
- npas4l (neuronal PAS domain protein 4 like): (mislocalised) npas4l<bns423Tg/bns423Tg>; nkuasgfp1aTg ZDB-PUB-220901-7
- nphp4 (nephronophthisis 4): (dilated) WT + MO2-nphp4 ZDB-PUB-110518-11
- nphs2 (NPHS2 stomatin family member, podocin): (increased amount) AB + MO1-nphs2 ZDB-PUB-171117-16
- nup133 (nucleoporin 133): (morphology) WT + MO2-nup133 + MO3-nup133 ZDB-PUB-190322-5
- ocrl (OCRL inositol polyphosphate-5-phosphatase): (cilium disorganized) WT + MO2-ocrl ZDB-PUB-120612-1; (endocytosis decreased occurrence) ocrl<umc5Tg/umc5Tg> ZDB-PUB-190524-2; (cilium increased length) WT + MO2-ocrl ZDB-PUB-120612-1; 1 more
- osr1 (odd-skipped related transcription factor 1): (morphology) AB/TU + MO2-osr1 ZDB-PUB-080915-23; (decreased distribution) osr1<zf3911/zf3911> ZDB-PUB-221115-26; (absent) osr1<zf3911/zf3911> ZDB-PUB-221115-26; 4 more
- pam (peptidylglycine alpha-amidating monooxygenase): (cystic) pam<mbg5/mbg5> ZDB-PUB-180316-2
- pap: (cystic) pap<m629> (AB) ZDB-PUB-990105-3; (epithelium flattened) pap<m629> (AB) ZDB-PUB-990105-3
- pax2a (paired box 2a): (anterior region malformed) pax2a<tb21/tb21>; li1Tg ZDB-PUB-120127-1; (dilated) pax2a<tb21/tb21> ZDB-PUB-120127-1
- pde1a (phosphodiesterase 1A, calmodulin-dependent): (dilated) WT + MO4-pde1a ZDB-PUB-140513-205; (dilated) WT + MO3-pde1a ZDB-PUB-140513-205; (dilated) WT + MO1-pde1a ZDB-PUB-140513-205; 1 more
- pde6d (phosphodiesterase 6D, cGMP-specific, rod, delta): (distended) WT + MO2-pde6d ZDB-PUB-131122-1
- pdx1 (pancreatic and duodenal homeobox 1): (decreased length) li1Tg + MO1-pdx1 ZDB-PUB-161117-3; (decreased length) y1Tg + MO1-pdx1 ZDB-PUB-190511-4; (decreased length) pdx1<uh10/uh10>; li1Tg ZDB-PUB-220202-28; 4 more
- pheta1 (PH domain containing endocytic trafficking adaptor 1): (decreased distribution) pheta1<umc401/umc401> (AB) ZDB-PUB-211025-15
- pi4kb (phosphatidylinositol 4-kinase, catalytic, beta): (increased diameter) pi4kb<zf3540/zf3540> ZDB-PUB-210902-8; (increased diameter) pi4kb<zf3541/zf3541> ZDB-PUB-210902-8
- pip5k1aa (phosphatidylinositol-4-phosphate 5-kinase, type I, alpha, a): (ciliary basal body mislocalised) TU + MO1-pip5k1aa ZDB-PUB-181016-17; (filamentous actin malformed) TU + MO1-pip5k1aa ZDB-PUB-181016-17; (ciliary basal body-plasma membrane docking decreased occurrence) TU + MO1-pip5k1aa ZDB-PUB-181016-17; 1 more
- pip5k1ab (phosphatidylinositol-4-phosphate 5-kinase, type I, alpha, b): (cilium malformed) TU + MO2-pip5k1ab ZDB-PUB-181016-17; (ciliary basal body mislocalised) TU + MO2-pip5k1ab ZDB-PUB-181016-17; (filamentous actin malformed) TU + MO2-pip5k1ab ZDB-PUB-181016-17; 1 more
- pip5k1ca (phosphatidylinositol-4-phosphate 5-kinase, type I, gamma a): (ciliary basal body-plasma membrane docking decreased occurrence) TU + MO1-pip5k1ca ZDB-PUB-181016-17; (cilium malformed) TU + MO1-pip5k1ca ZDB-PUB-181016-17; (ciliary basal body mislocalised) TU + MO1-pip5k1ca ZDB-PUB-181016-17; 1 more
- pkd1a (polycystic kidney disease 1a): (dilated) pkd1a<zf1067/zf1067> ZDB-PUB-161224-10
- pkd2 (polycystic kidney disease 2): (dilated) AB + MO3-pkd2 ZDB-PUB-160204-5; (dilated) WT + MO6-pkd2 ZDB-PUB-080422-5; (dilated) AB + MO3-pkd2 ZDB-PUB-180615-7; 2 more
- podxl (podocalyxin-like): (cystic) AB + MO1-podxl ZDB-PUB-140101-5
- ponzr1 (plac8 onzin related protein 1): (anterior region fused with pronephric tubule anterior region) WT + MO1-ponzr1 ZDB-PUB-120127-1; (anterior region malformed) li1Tg + MO2-ponzr1 ZDB-PUB-120127-1; (dilated) WT + MO1-ponzr1 ZDB-PUB-120127-1; 3 more
- ruvbl1 (RuvB-like AAA ATPase 1): (motile cilium has fewer parts of type pronephric tubule outer dynein arm) ruvbl1<hi1055bTg/hi1055bTg> (AB/TU) ZDB-PUB-171109-10; (motile cilium has fewer parts of type pronephric tubule inner dynein arm) ruvbl1<hi1055bTg/hi1055bTg> (AB/TU) ZDB-PUB-171109-10; (motile cilium immobile) ruvbl1<hi1055bTg/hi1055bTg> (AB/TU) ZDB-PUB-171109-10; 1 more
- sdccag8 (SHH signaling and ciliogenesis regulator sdccag8): (basement membrane decreased width) WT + MO1-sdccag8 ZDB-PUB-100929-19
- sec61a1b (SEC61 translocon subunit alpha 1b): (atrophied) WT + MO1-sec61a1b ZDB-PUB-160709-1; (shape) WT + CRISPR1-sec61a1b ZDB-PUB-160709-1; (shape) WT + MO1-sec61a1b ZDB-PUB-160709-1; 1 more
- septin15 (septin 15): (motile cilium disoriented) WT + MO1-septin15 ZDB-PUB-140410-21; (ciliary basal body disorganized) WT + MO1-septin15 ZDB-PUB-140410-21; (apical part of cell physical object quality) WT + MO1-septin15 ZDB-PUB-140410-21; 5 more
- septin6 (septin 6): (dilated) WT + MO1-septin6 ZDB-PUB-140402-8; (dilated) WT + MO2-septin6 ZDB-PUB-140402-8
- shy: (distended) shy<tf214a/tf214a> ZDB-PUB-070629-15
- si:ch211-185a18.2 (si:ch211-185a18.2): (increased diameter) si:ch211-185a18.2<i265/+>; si:ch211-185a18.2<i262/+> ZDB-PUB-111114-3; (cilium decreased amount) si:ch211-185a18.2<i265/+>; si:ch211-185a18.2<i262/+> ZDB-PUB-111114-3
- six2b (SIX homeobox 2b): (spatial pattern) AB + MO1-six2b ZDB-PUB-231112-12; (spatial pattern) AB + CRISPR1-six2b ZDB-PUB-231112-12
- slc20a1a (solute carrier family 20 member 1a): (dilated) li1Tg + MO1-slc20a1a ZDB-PUB-200828-26
- slc34a1a (solute carrier family 34 member 1a): (brush border absent) WT + CRISPR1-slc34a1a + CRISPR2-slc34a1a + CRISPR3-slc34a1a + CRISPR4-slc34a1a ZDB-PUB-210226-2
- sox32 (SRY-box transcription factor 32): (morphology) AB/TU + MO2-sox32 ZDB-PUB-080915-23
- tsc1a (TSC complex subunit 1a): (cystic) WT + MO1-tsc1a ZDB-PUB-081121-7
- tspan4a (tetraspanin 4a): (determination of left/right symmetry decreased occurrence) tspan4a<tsu2cd/tsu2cd> ZDB-PUB-190803-9; (morphology) tspan4a<tsu2cd/tsu2cd> ZDB-PUB-190803-9; (decreased size) tspan4a<tsu2cd/tsu2cd> ZDB-PUB-190803-9
- tspan6 (tetraspanin 6): (decreased size) tspan6<tsu10ci/tsu10ci> ZDB-PUB-190803-9; (morphology) tspan6<tsu10ci/tsu10ci> ZDB-PUB-190803-9; (determination of left/right symmetry decreased occurrence) tspan6<tsu10ci/tsu10ci> ZDB-PUB-190803-9
- vhl (von Hippel-Lindau tumor suppressor): (cystic) li1Tg + MO2-vhl ZDB-PUB-150722-7; (distended) li1Tg + MO2-vhl ZDB-PUB-150722-7; (curved) li1Tg + MO2-vhl ZDB-PUB-150722-7
- wlk: (cystic) wlk<m478> (AB) ZDB-PUB-990105-3
- wnt8a (wingless-type MMTV integration site family, member 8a): (decreased amount) TU + MO1-wnt8a + MO2-wnt8a ZDB-PUB-170401-10; (cell population proliferation decreased occurrence) TU + MO1-wnt8a + MO2-wnt8a ZDB-PUB-170401-10; (distal region decreased distribution) TU + MO1-wnt8a + MO2-wnt8a ZDB-PUB-170401-10; 4 more
- wt1a (WT1 transcription factor a): (aplastic) li1Tg + MO2-wt1a (AB/TU) ZDB-PUB-070806-12
- wt1b (WT1 transcription factor b): (cystic) li1Tg + MO1-wt1b (AB/TU) ZDB-PUB-070806-12
- wwtr1 (WW domain containing transcription regulator 1): (orientation whole organism anterior-posterior axis) WT + MO1-wwtr1 + MO4-tp53 ZDB-PUB-150808-10
- yap1 (Yes1 associated transcriptional regulator): (ciliary basal body mislocalised) WT + MO2-yap1 ZDB-PUB-150711-6; (distal region dilated) zf34Tg + MO2-yap1 ZDB-PUB-150711-6; (distal region dilated) WT + MO2-yap1 ZDB-PUB-150711-6; 2 more
- zmynd10 (zinc finger, MYND-type containing 10): (distended) WT + MO1-zmynd10 ZDB-PUB-130816-3; (distended) WT + MO2-zmynd10 ZDB-PUB-130816-3

Identifier: ZFA:0001558
Synonyms: ciliated neck segment
Parent terms: is a anatomical entity; is a duct; part of pronephros
